Organism: Mus musculus
Source: miEAA, GO Annotations indirect mature

microRNAs (30):
mmu-miR-100-5p, mmu-miR-1194, mmu-miR-1195, mmu-miR-125b-2-3p, mmu-miR-1264-3p, mmu-miR-136-5p, mmu-miR-1843b-5p, mmu-miR-1955-5p, mmu-miR-24-3p, mmu-miR-26a-5p, mmu-miR-26b-5p, mmu-miR-3089-5p, mmu-miR-3106-5p, mmu-miR-3471, mmu-miR-3475-3p, mmu-miR-369-3p, mmu-miR-374b-5p, mmu-miR-466b-3p, mmu-miR-466c-3p, mmu-miR-466l-3p, mmu-miR-466p-3p, mmu-miR-468-3p, mmu-miR-5114, mmu-miR-5133, mmu-miR-546,
mmu-miR-710, mmu-miR-743a-3p, mmu-miR-743b-3p, mmu-miR-99a-5p, mmu-miR-99b-5p

microRNA set: UDP-glucose transmembrane transport (GO:0015786)
